GO term: epithelial cell differentiation involved in kidney development
Species: Mus musculus
Database: Gene Ontology annotations
Description: The process in which relatively unspecialized cells acquire specialized structural and/or functional features of an epithelial cell that characterize the cells of the kidney as it progresses from its formation to the mature state.
Identifier: GO:0035850
Parent terms: is a epithelial cell differentiation; is a cell differentiation involved in kidney development
Child terms with annotated genes: mesenchymal to epithelial transition involved in metanephros morphogenesis (7); glomerular mesangial cell differentiation (6); nephron tubule epithelial cell differentiation (2); glomerular epithelial cell differentiation (25)
Aspect: biological process
Evidence codes: IEA electronic annotation

Genes annotated directly (2):
- Notch2 (notch 2): involved in, IEA
- Notch1 (notch 1): involved in, IEA

Further genes annotated to more specific terms (37):
Acta2 Ampd2 Asxl1 Basp1 Cd24a Cd2ap Cd34 Edn1 Ednra Ext1 Foxc2 Foxj1 Gdnf Gpr4 Grem1 Hs3st3a1 Hs3st3b1 Iqgap1 Jag1 Klf15 Lamb2 Magi2 Mef2c Mtss1 Myo1e
Nphs1 Nphs2 Pax2 Pax8 Pdgfb Podxl Prom1 Ptpro Sall1 Six2 Smo Wt1
